# TG(20:2n6/24:1(15Z)/22:6(4Z,7Z,10Z,13Z,16Z,19Z))

Organism: Homo sapiens
Source: Harmonizome dataset HMDB Metabolites of Enzymes
Set type: metabolite
Association: protein-metabolite associations by manual literature curation
Measurement: association by literature curation

Genes (34):
- APOA1 (apolipoprotein A1)
- APOA4 (apolipoprotein A4)
- APOA5 (apolipoprotein A5)
- APOB (apolipoprotein B)
- APOC3 (apolipoprotein C3)
- APOE (apolipoprotein E)
- CD36 (CD36 molecule (CD36 blood group))
- CEL (carboxyl ester lipase)
- CES1 (carboxylesterase 1)
- CETP (cholesteryl ester transfer protein)
- CPT1A (carnitine palmitoyltransferase 1A)
- CPT1B (carnitine palmitoyltransferase 1B)
- CPT2 (carnitine palmitoyltransferase 2)
- DGAT1 (diacylglycerol O-acyltransferase 1)
- DGAT2 (diacylglycerol O-acyltransferase 2)
- LIPA (lipase A, lysosomal acid type)
- LIPC (lipase C, hepatic type)
- LIPE (lipase E, hormone sensitive type)
- LIPF (lipase F, gastric type)
- LIPG (lipase G, endothelial type)
- LPL (lipoprotein lipase)
- MGLL (monoglyceride lipase)
- MOGAT1 (monoacylglycerol O-acyltransferase 1)
- MOGAT2 (monoacylglycerol O-acyltransferase 2)
- MOGAT3 (monoacylglycerol O-acyltransferase 3)
- MTTP (microsomal triglyceride transfer protein)
- P4HB (prolyl 4-hydroxylase subunit beta)
- PLB1 (phospholipase B1)
- PNLIP (pancreatic lipase)
- PNLIPRP1 (pancreatic lipase related protein 1)
- PNLIPRP2 (pancreatic lipase related protein 2 (gene/pseudogene))
- PNPLA3 (patatin like domain 3, 1-acylglycerol-3-phosphate O-acyltransferase)
- PNPLA4 (patatin like domain 4, phospholipase and triacylglycerol lipase)
- SLC27A1 (solute carrier family 27 member 1)

Link: http://www.hmdb.ca/metabolites/HMDB53457
